# Th17 cell differentiation

Organism: Homo sapiens
Source: miEAA, KEGG mature

microRNAs (1377):
hsa-miR-5190, hsa-miR-23b-5p, hsa-miR-4320, hsa-miR-10a-3p, hsa-miR-4258, hsa-miR-363-3p, hsa-miR-5590-3p, hsa-miR-146b-5p, hsa-miR-761, hsa-miR-3152-5p, hsa-miR-103a-3p, hsa-miR-19b-3p, hsa-miR-505-5p, hsa-miR-520f-3p, hsa-miR-371b-5p, hsa-miR-6806-5p, hsa-miR-19a-5p, hsa-miR-1225-3p, hsa-miR-138-2-3p, hsa-miR-6726-5p, hsa-miR-154-5p, hsa-miR-6866-5p, hsa-miR-7702, hsa-miR-939-3p, hsa-miR-6852-5p,
hsa-miR-4473, hsa-miR-769-5p, hsa-miR-148b-3p, hsa-miR-5706, hsa-miR-199a-3p, hsa-miR-5584-3p, hsa-miR-4538, hsa-miR-4733-3p, hsa-miR-4275, hsa-miR-4661-5p, hsa-miR-128-3p, hsa-miR-23b-3p, hsa-miR-8056, hsa-miR-6715a-3p, hsa-miR-324-5p, hsa-miR-606, hsa-miR-4645-5p, hsa-miR-9-3p, hsa-miR-5695, hsa-miR-632, hsa-miR-664a-3p, hsa-miR-4423-5p, hsa-miR-654-3p, hsa-miR-5680, hsa-miR-4778-5p,
hsa-let-7d-5p, hsa-miR-4753-3p, hsa-miR-5681a, hsa-miR-6834-5p, hsa-miR-199a-5p, hsa-miR-7111-5p, hsa-miR-548aq-3p, hsa-miR-4426, hsa-miR-4772-5p, hsa-miR-6849-3p, hsa-miR-8063, hsa-miR-4652-5p, hsa-miR-5698, hsa-miR-5586-5p, hsa-miR-511-3p, hsa-miR-6795-5p, hsa-miR-490-3p, hsa-miR-378a-5p, hsa-miR-1323, hsa-miR-4516, hsa-miR-4726-3p, hsa-miR-4648, hsa-miR-548as-5p, hsa-miR-29b-3p, hsa-miR-4261,
hsa-miR-600, hsa-miR-651-3p, hsa-miR-616-3p, hsa-miR-6778-5p, hsa-miR-892a, hsa-miR-6875-3p, hsa-miR-6816-3p, hsa-miR-6510-5p, hsa-miR-3137, hsa-miR-888-5p, hsa-miR-548z, hsa-miR-6758-3p, hsa-miR-134-5p, hsa-miR-1298-5p, hsa-miR-214-3p, hsa-miR-548bb-5p, hsa-miR-31-5p, hsa-miR-4725-5p, hsa-miR-548f-5p, hsa-miR-6777-5p, hsa-miR-4782-5p, hsa-miR-6860, hsa-miR-30c-2-3p, hsa-miR-197-3p, hsa-miR-320e,
hsa-miR-497-5p, hsa-miR-4536-5p, hsa-miR-1324, hsa-miR-3122, hsa-miR-217-5p, hsa-miR-3175, hsa-miR-548t-5p, hsa-miR-7159-3p, hsa-miR-627-5p, hsa-miR-501-3p, hsa-miR-7158-3p, hsa-miR-1827, hsa-miR-5009-3p, hsa-miR-5581-5p, hsa-miR-219a-1-3p, hsa-miR-1197, hsa-miR-3934-5p, hsa-miR-6868-3p, hsa-miR-6829-3p, hsa-miR-181d-3p, hsa-miR-6892-3p, hsa-miR-655-5p, hsa-miR-6873-3p, hsa-miR-4713-5p, hsa-miR-3681-3p,
hsa-miR-491-5p, hsa-miR-367-5p, hsa-miR-6780a-5p, hsa-miR-1208, hsa-miR-8054, hsa-miR-875-3p, hsa-miR-4286, hsa-miR-4639-5p, hsa-miR-6770-5p, hsa-miR-4769-3p, hsa-miR-523-5p, hsa-miR-3177-5p, hsa-miR-6778-3p, hsa-miR-5194, hsa-miR-877-3p, hsa-miR-6854-5p, hsa-miR-409-3p, hsa-miR-4774-3p, hsa-miR-454-3p, hsa-miR-1296-5p, hsa-miR-3162-3p, hsa-miR-1244, hsa-miR-301b-5p, hsa-miR-3927-3p, hsa-miR-3919,
hsa-miR-374a-5p, hsa-miR-4497, hsa-miR-4524b-5p, hsa-miR-1284, hsa-miR-4789-5p, hsa-miR-3191-3p, hsa-miR-6499-3p, hsa-miR-887-3p, hsa-miR-204-5p, hsa-miR-891a-5p, hsa-miR-144-5p, hsa-miR-26b-5p, hsa-miR-3150a-3p, hsa-miR-1253, hsa-miR-548ae-5p, hsa-miR-1537-3p, hsa-miR-4645-3p, hsa-miR-4708-5p, hsa-miR-4677-3p, hsa-miR-6742-3p, hsa-miR-3121-3p, hsa-miR-126-3p, hsa-miR-6870-3p, hsa-miR-1237-3p, hsa-miR-3661,
hsa-miR-6501-5p, hsa-miR-365a-5p, hsa-miR-6514-5p, hsa-miR-4528, hsa-miR-361-5p, hsa-miR-4451, hsa-miR-4270, hsa-miR-6754-3p, hsa-miR-6832-3p, hsa-miR-5002-3p, hsa-miR-675-5p, hsa-miR-450a-2-3p, hsa-miR-20a-5p, hsa-miR-576-3p, hsa-miR-548at-3p, hsa-miR-7106-5p, hsa-miR-4770, hsa-miR-4316, hsa-miR-132-3p, hsa-miR-3189-5p, hsa-miR-4319, hsa-miR-4697-5p, hsa-miR-3928-3p, hsa-miR-6764-5p, hsa-miR-192-5p,
hsa-miR-7515, hsa-miR-1236-3p, hsa-miR-126-5p, hsa-miR-3188, hsa-miR-29b-1-5p, hsa-miR-498-5p, hsa-miR-136-5p, hsa-miR-3160-5p, hsa-miR-4439, hsa-miR-526b-3p, hsa-miR-450b-5p, hsa-miR-3127-3p, hsa-miR-146a-3p, hsa-miR-142-3p, hsa-miR-4691-3p, hsa-miR-4779, hsa-miR-1180-5p, hsa-miR-3942-5p, hsa-miR-5571-5p, hsa-miR-548aj-3p, hsa-miR-33a-3p, hsa-miR-584-5p, hsa-miR-6737-5p, hsa-miR-4512, hsa-miR-7154-5p,
hsa-miR-452-5p, hsa-miR-6765-3p, hsa-miR-634, hsa-miR-320a-3p, hsa-miR-4762-5p, hsa-miR-589-3p, hsa-miR-5000-3p, hsa-miR-514b-3p, hsa-miR-4775, hsa-miR-485-5p, hsa-miR-6894-5p, hsa-miR-6513-5p, hsa-miR-141-3p, hsa-miR-4641, hsa-miR-5011-5p, hsa-miR-4524b-3p, hsa-miR-2113, hsa-miR-508-5p, hsa-miR-5696, hsa-miR-629-3p, hsa-miR-6754-5p, hsa-miR-125b-5p, hsa-miR-3133, hsa-miR-6884-5p, hsa-miR-8055,
hsa-miR-3622a-3p, hsa-miR-519b-3p, hsa-miR-4739, hsa-miR-652-3p, hsa-miR-4253, hsa-miR-6508-3p, hsa-miR-590-3p, hsa-miR-5691, hsa-miR-548x-3p, hsa-miR-760, hsa-miR-192-3p, hsa-miR-2681-5p, hsa-miR-34a-3p, hsa-miR-1226-3p, hsa-miR-4537, hsa-miR-6820-3p, hsa-miR-4324, hsa-miR-302b-5p, hsa-miR-548ar-5p, hsa-miR-550a-3p, hsa-miR-300, hsa-miR-593-3p, hsa-miR-181a-2-3p, hsa-miR-424-5p, hsa-miR-422a,
hsa-miR-1183, hsa-miR-6507-3p, hsa-miR-603, hsa-miR-4640-5p, hsa-miR-3184-5p, hsa-miR-342-5p, hsa-miR-448, hsa-miR-3150b-3p, hsa-miR-18b-5p, hsa-miR-4263, hsa-miR-1268b, hsa-miR-30a-5p, hsa-miR-518e-5p, hsa-miR-18a-5p, hsa-miR-7-1-3p, hsa-miR-6782-3p, hsa-miR-4678, hsa-miR-27b-3p, hsa-miR-3128, hsa-miR-548i, hsa-miR-433-3p, hsa-miR-876-5p, hsa-miR-3619-5p, hsa-miR-3613-5p, hsa-miR-6724-5p,
hsa-miR-135a-5p, hsa-miR-30d-5p, hsa-miR-6859-5p, hsa-miR-1302, hsa-miR-6073, hsa-miR-6825-5p, hsa-miR-4712-3p, hsa-miR-944, hsa-miR-6769a-3p, hsa-miR-548aj-5p, hsa-miR-34c-5p, hsa-miR-6845-3p, hsa-miR-6818-5p, hsa-miR-8081, hsa-miR-548am-3p, hsa-miR-7151-5p, hsa-miR-4722-5p, hsa-miR-889-3p, hsa-miR-4726-5p, hsa-miR-653-5p, hsa-miR-140-3p, hsa-miR-513b-3p, hsa-miR-527, hsa-miR-1185-1-3p, hsa-miR-149-5p,
hsa-miR-130b-3p, hsa-miR-514a-3p, hsa-miR-3667-3p, hsa-miR-3191-5p, hsa-miR-34b-5p, hsa-miR-1185-2-3p, hsa-miR-940, hsa-miR-630, hsa-miR-7973, hsa-miR-2355-3p, hsa-miR-1237-5p, hsa-miR-548ap-5p, hsa-miR-4438, hsa-miR-6758-5p, hsa-miR-656-3p, hsa-miR-127-5p, hsa-miR-570-3p, hsa-miR-4647, hsa-miR-1248, hsa-miR-6840-3p, hsa-miR-548bb-3p, hsa-miR-4480, hsa-miR-6857-3p, hsa-miR-4768-3p, hsa-miR-548v,
hsa-miR-378a-3p, hsa-miR-585-5p, hsa-miR-3692-3p, hsa-miR-4283, hsa-miR-4691-5p, hsa-miR-7110-5p, hsa-miR-6805-5p, hsa-miR-3125, hsa-miR-328-5p, hsa-miR-3064-3p, hsa-miR-6751-3p, hsa-miR-203b-3p, hsa-miR-146a-5p, hsa-miR-449b-5p, hsa-miR-1234-3p, hsa-miR-3161, hsa-miR-5010-5p, hsa-miR-4761-5p, hsa-miR-495-3p, hsa-miR-1277-5p, hsa-miR-7843-3p, hsa-miR-892b, hsa-miR-1288-5p, hsa-miR-223-5p, hsa-miR-6812-3p,
hsa-miR-631, hsa-miR-1294, hsa-miR-298, hsa-miR-208a-3p, hsa-miR-6755-3p, hsa-miR-98-5p, hsa-miR-128-2-5p, hsa-miR-1915-3p, hsa-miR-625-5p, hsa-miR-5010-3p, hsa-miR-369-3p, hsa-miR-496, hsa-miR-6885-3p, hsa-miR-5590-5p, hsa-miR-4689, hsa-miR-4722-3p, hsa-miR-5093, hsa-miR-5702, hsa-miR-4773, hsa-miR-1238-5p, hsa-miR-519a-5p, hsa-miR-16-1-3p, hsa-miR-145-5p, hsa-miR-4664-5p, hsa-miR-3171,
hsa-miR-329-5p, hsa-miR-6812-5p, hsa-miR-4458, hsa-miR-423-3p, hsa-miR-3922-5p, hsa-miR-4644, hsa-miR-7852-3p, hsa-miR-4755-5p, hsa-miR-6826-3p, hsa-miR-100-5p, hsa-miR-6734-3p, hsa-miR-374b-3p, hsa-miR-515-3p, hsa-miR-143-3p, hsa-miR-6878-5p, hsa-miR-4298, hsa-miR-3913-5p, hsa-miR-3196, hsa-miR-124-3p, hsa-miR-6856-5p, hsa-miR-520c-3p, hsa-miR-6721-5p, hsa-miR-6720-5p, hsa-miR-4778-3p, hsa-miR-362-3p,
hsa-miR-513b-5p, hsa-miR-371a-5p, hsa-miR-7107-5p, hsa-miR-185-3p, hsa-miR-526a-5p, hsa-miR-3616-5p, hsa-miR-181b-5p, hsa-miR-148a-5p, hsa-miR-137-3p, hsa-miR-196a-3p, hsa-miR-548av-5p, hsa-miR-6805-3p, hsa-miR-1277-3p, hsa-miR-939-5p, hsa-miR-4720-3p, hsa-miR-193a-3p, hsa-miR-4666a-3p, hsa-miR-4530, hsa-miR-302d-5p, hsa-miR-488-3p, hsa-let-7a-5p, hsa-miR-6790-3p, hsa-miR-190a-3p, hsa-miR-1343-5p, hsa-miR-488-5p,
hsa-miR-6733-5p, hsa-miR-5693, hsa-miR-34b-3p, hsa-miR-216a-3p, hsa-miR-504-3p, hsa-miR-1304-5p, hsa-miR-8072, hsa-miR-4309, hsa-miR-4297, hsa-miR-6074, hsa-miR-6133, hsa-miR-6715b-3p, hsa-miR-500a-5p, hsa-miR-384, hsa-miR-539-3p, hsa-miR-4729, hsa-miR-548u, hsa-miR-6740-3p, hsa-miR-3691-3p, hsa-miR-302b-3p, hsa-miR-5588-3p, hsa-miR-6847-3p, hsa-miR-6756-3p, hsa-miR-106b-3p, hsa-miR-497-3p,
hsa-miR-4420, hsa-miR-4433a-3p, hsa-miR-2054, hsa-miR-6129, hsa-let-7f-1-3p, hsa-miR-8085, hsa-miR-372-5p, hsa-miR-874-3p, hsa-miR-3156-5p, hsa-miR-4755-3p, hsa-miR-519e-3p, hsa-miR-8062, hsa-miR-33b-3p, hsa-miR-340-5p, hsa-miR-508-3p, hsa-miR-5701, hsa-miR-6851-3p, hsa-miR-4639-3p, hsa-miR-6762-3p, hsa-miR-3158-5p, hsa-miR-4685-5p, hsa-miR-4695-5p, hsa-miR-7113-5p, hsa-miR-6817-5p, hsa-miR-3065-3p,
hsa-miR-6798-5p, hsa-miR-660-3p, hsa-miR-4534, hsa-miR-4496, hsa-miR-302d-3p, hsa-miR-4510, hsa-miR-7154-3p, hsa-miR-6760-5p, hsa-miR-6077, hsa-miR-147a, hsa-miR-30b-3p, hsa-miR-6732-3p, hsa-miR-4328, hsa-miR-621, hsa-miR-20b-3p, hsa-miR-513a-5p, hsa-miR-450a-5p, hsa-miR-615-3p, hsa-miR-3617-5p, hsa-miR-4724-5p, hsa-miR-6895-3p, hsa-miR-4748, hsa-miR-4671-5p, hsa-miR-199b-5p, hsa-miR-6888-5p,
hsa-miR-4781-3p, hsa-miR-935, hsa-miR-1910-3p, hsa-miR-548h-5p, hsa-miR-144-3p, hsa-miR-627-3p, hsa-miR-6792-5p, hsa-miR-655-3p, hsa-miR-32-5p, hsa-miR-2114-5p, hsa-miR-6846-3p, hsa-miR-34a-5p, hsa-miR-6807-5p, hsa-miR-6837-3p, hsa-miR-149-3p, hsa-miR-302c-5p, hsa-miR-1283, hsa-miR-6818-3p, hsa-let-7c-5p, hsa-miR-6769b-3p, hsa-miR-518d-5p, hsa-miR-181b-2-3p, hsa-miR-3941, hsa-miR-493-3p, hsa-miR-520c-5p,
hsa-miR-3662, hsa-miR-6792-3p, hsa-miR-3162-5p, hsa-miR-16-5p, hsa-miR-22-3p, hsa-miR-6722-3p, hsa-miR-3689b-3p, hsa-miR-376c-3p, hsa-miR-335-5p, hsa-miR-4685-3p, hsa-miR-4488, hsa-miR-92b-3p, hsa-miR-4777-3p, hsa-miR-6888-3p, hsa-miR-6773-3p, hsa-miR-4666a-5p, hsa-miR-4786-3p, hsa-miR-6734-5p, hsa-miR-6794-5p, hsa-miR-150-5p, hsa-miR-640, hsa-miR-548y, hsa-miR-499b-3p, hsa-miR-6760-3p, hsa-miR-4675,
hsa-miR-3190-5p, hsa-miR-887-5p, hsa-miR-519c-3p, hsa-miR-323a-3p, hsa-miR-3160-3p, hsa-miR-2682-3p, hsa-miR-6851-5p, hsa-miR-203a-3p, hsa-miR-8067, hsa-miR-3929, hsa-miR-499a-3p, hsa-miR-487a-3p, hsa-miR-1268a, hsa-miR-4271, hsa-miR-205-5p, hsa-miR-4524a-3p, hsa-miR-6127, hsa-miR-4734, hsa-miR-548ac, hsa-miR-30a-3p, hsa-miR-5197-5p, hsa-miR-6887-3p, hsa-miR-3155a, hsa-let-7f-2-3p, hsa-miR-5187-5p,
hsa-miR-6883-3p, hsa-miR-4257, hsa-miR-30b-5p, hsa-miR-4308, hsa-miR-589-5p, hsa-miR-6509-5p, hsa-miR-933, hsa-miR-7159-5p, hsa-miR-373-5p, hsa-miR-188-5p, hsa-miR-501-5p, hsa-miR-1199-5p, hsa-miR-6744-3p, hsa-miR-196a-5p, hsa-miR-7849-3p, hsa-miR-6747-3p, hsa-miR-5692a, hsa-miR-3612, hsa-miR-6732-5p, hsa-miR-346, hsa-miR-181d-5p, hsa-miR-8083, hsa-miR-618, hsa-miR-195-5p, hsa-miR-1233-3p,
hsa-miR-4649-3p, hsa-miR-3185, hsa-miR-3117-3p, hsa-miR-4673, hsa-miR-548az-5p, hsa-miR-5699-3p, hsa-miR-7114-3p, hsa-miR-190b-5p, hsa-miR-4703-3p, hsa-miR-4784, hsa-miR-499a-5p, hsa-miR-3153, hsa-miR-5688, hsa-miR-4482-3p, hsa-miR-548d-5p, hsa-miR-372-3p, hsa-miR-6821-3p, hsa-miR-3117-5p, hsa-miR-1276, hsa-miR-4690-3p, hsa-miR-185-5p, hsa-miR-6799-5p, hsa-miR-552-5p, hsa-miR-548as-3p, hsa-miR-1289,
hsa-miR-4797-5p, hsa-miR-4786-5p, hsa-miR-3611, hsa-miR-4716-3p, hsa-miR-377-5p, hsa-miR-625-3p, hsa-miR-6862-5p, hsa-miR-25-3p, hsa-miR-548o-5p, hsa-miR-519e-5p, hsa-miR-365a-3p, hsa-miR-4781-5p, hsa-miR-4653-5p, hsa-miR-4635, hsa-miR-3163, hsa-miR-4478, hsa-miR-367-3p, hsa-miR-664b-3p, hsa-miR-6837-5p, hsa-miR-4329, hsa-miR-4789-3p, hsa-miR-6130, hsa-miR-1233-5p, hsa-miR-4724-3p, hsa-miR-451b,
hsa-miR-5681b, hsa-miR-548j-3p, hsa-miR-1266-3p, hsa-miR-3977, hsa-miR-212-3p, hsa-miR-6783-3p, hsa-miR-4680-5p, hsa-miR-449b-3p, hsa-miR-3936, hsa-miR-642b-5p, hsa-miR-6786-3p, hsa-miR-3065-5p, hsa-miR-3126-5p, hsa-miR-6747-5p, hsa-miR-19a-3p, hsa-miR-548g-5p, hsa-miR-6763-5p, hsa-miR-6885-5p, hsa-miR-3926, hsa-miR-6740-5p, hsa-miR-3658, hsa-miR-92a-3p, hsa-miR-1255a, hsa-miR-17-5p, hsa-miR-548s,
hsa-miR-6797-5p, hsa-miR-6815-3p, hsa-miR-5002-5p, hsa-miR-1343-3p, hsa-miR-519d-5p, hsa-miR-4505, hsa-miR-6741-3p, hsa-miR-548aq-5p, hsa-miR-3199, hsa-miR-509-5p, hsa-miR-6893-3p, hsa-miR-331-5p, hsa-miR-6755-5p, hsa-miR-548ah-3p, hsa-miR-375-3p, hsa-miR-6814-5p, hsa-miR-512-3p, hsa-miR-323b-3p, hsa-miR-650, hsa-miR-484, hsa-miR-7856-5p, hsa-miR-3916, hsa-miR-377-3p, hsa-miR-638, hsa-miR-302a-5p,
hsa-miR-4503, hsa-miR-500b-3p, hsa-miR-596, hsa-miR-381-3p, hsa-miR-331-3p, hsa-miR-3143, hsa-miR-548e-5p, hsa-miR-3605-5p, hsa-miR-6836-3p, hsa-miR-548g-3p, hsa-miR-500b-5p, hsa-miR-3167, hsa-miR-2467-5p, hsa-miR-211-5p, hsa-miR-4707-5p, hsa-miR-6855-5p, hsa-miR-190a-5p, hsa-miR-548ad-5p, hsa-miR-6891-5p, hsa-miR-582-5p, hsa-miR-548au-5p, hsa-miR-6867-3p, hsa-miR-4418, hsa-miR-122-5p, hsa-let-7g-5p,
hsa-miR-4325, hsa-miR-548n, hsa-miR-519b-5p, hsa-miR-1470, hsa-miR-548h-3p, hsa-miR-4777-5p, hsa-miR-7160-5p, hsa-miR-6872-3p, hsa-miR-5572, hsa-miR-665, hsa-miR-4723-5p, hsa-miR-4511, hsa-miR-181c-5p, hsa-miR-506-5p, hsa-miR-595, hsa-miR-1181, hsa-miR-3689c, hsa-miR-764, hsa-miR-1261, hsa-miR-525-5p, hsa-miR-4761-3p, hsa-miR-5589-3p, hsa-miR-6727-3p, hsa-miR-337-3p, hsa-miR-1-3p,
hsa-miR-4288, hsa-miR-5189-5p, hsa-miR-153-5p, hsa-miR-6500-3p, hsa-miR-4287, hsa-miR-101-5p, hsa-miR-3156-3p, hsa-miR-4446-5p, hsa-miR-371b-3p, hsa-miR-4524a-5p, hsa-miR-202-3p, hsa-miR-3613-3p, hsa-miR-518f-5p, hsa-miR-20b-5p, hsa-miR-28-5p, hsa-miR-6854-3p, hsa-miR-184, hsa-miR-410-5p, hsa-miR-6870-5p, hsa-miR-107, hsa-miR-4469, hsa-miR-33a-5p, hsa-miR-4793-3p, hsa-miR-3925-3p, hsa-miR-4728-5p,
hsa-miR-3157-3p, hsa-miR-2052, hsa-miR-4783-5p, hsa-miR-30c-1-3p, hsa-let-7c-3p, hsa-miR-3622b-5p, hsa-miR-3620-3p, hsa-miR-668-3p, hsa-miR-5003-5p, hsa-miR-15a-5p, hsa-miR-641, hsa-miR-585-3p, hsa-miR-5582-3p, hsa-miR-5580-3p, hsa-miR-2276-5p, hsa-miR-3614-3p, hsa-miR-518a-5p, hsa-miR-1200, hsa-miR-4668-5p, hsa-miR-4796-3p, hsa-miR-4643, hsa-miR-3921, hsa-miR-493-5p, hsa-miR-3187-5p, hsa-miR-6857-5p,
hsa-miR-30c-5p, hsa-miR-6777-3p, hsa-miR-483-3p, hsa-miR-559, hsa-miR-5088-3p, hsa-miR-324-3p, hsa-miR-4513, hsa-miR-643, hsa-miR-374c-5p, hsa-miR-744-3p, hsa-miR-4780, hsa-miR-6090, hsa-miR-4529-5p, hsa-miR-4295, hsa-miR-4801, hsa-miR-135b-5p, hsa-miR-548ae-3p, hsa-miR-1226-5p, hsa-miR-6855-3p, hsa-miR-1224-5p, hsa-let-7f-5p, hsa-miR-7854-3p, hsa-miR-1260b, hsa-miR-3622b-3p, hsa-miR-27a-3p,
hsa-miR-200a-3p, hsa-miR-379-5p, hsa-miR-4502, hsa-miR-98-3p, hsa-miR-765, hsa-miR-4662a-5p, hsa-miR-4684-5p, hsa-miR-5787, hsa-miR-6809-3p, hsa-miR-4453, hsa-miR-218-5p, hsa-miR-302c-3p, hsa-miR-6739-5p, hsa-miR-6746-5p, hsa-miR-507, hsa-miR-6831-3p, hsa-miR-99a-5p, hsa-miR-504-5p, hsa-miR-6508-5p, hsa-miR-3675-5p, hsa-miR-6512-3p, hsa-miR-194-3p, hsa-miR-196b-5p, hsa-miR-3674, hsa-miR-5196-5p,
hsa-miR-4501, hsa-miR-505-3p, hsa-miR-4756-5p, hsa-miR-6511a-5p, hsa-miR-30e-3p, hsa-miR-502-3p, hsa-miR-3619-3p, hsa-miR-6798-3p, hsa-miR-513c-3p, hsa-miR-3194-3p, hsa-miR-6813-5p, hsa-miR-4795-3p, hsa-miR-574-3p, hsa-miR-6866-3p, hsa-miR-1273h-5p, hsa-miR-4638-5p, hsa-miR-605-5p, hsa-miR-1468-3p, hsa-miR-3155b, hsa-miR-6887-5p, hsa-miR-4698, hsa-miR-3691-5p, hsa-miR-6791-3p, hsa-miR-142-5p, hsa-miR-5006-3p,
hsa-miR-1258, hsa-miR-4310, hsa-miR-4731-3p, hsa-miR-6509-3p, hsa-miR-140-5p, hsa-miR-4688, hsa-miR-6759-3p, hsa-miR-362-5p, hsa-miR-4260, hsa-miR-526b-5p, hsa-miR-21-5p, hsa-miR-221-5p, hsa-miR-6817-3p, hsa-miR-3943, hsa-miR-186-5p, hsa-miR-619-5p, hsa-miR-5591-5p, hsa-miR-4280, hsa-miR-548p, hsa-miR-130b-5p, hsa-miR-7151-3p, hsa-miR-124-5p, hsa-miR-7844-5p, hsa-miR-6858-5p, hsa-miR-6847-5p,
hsa-let-7a-3p, hsa-miR-3680-3p, hsa-miR-93-5p, hsa-miR-4719, hsa-miR-6807-3p, hsa-miR-6787-3p, hsa-miR-4699-5p, hsa-miR-6894-3p, hsa-miR-24-3p, hsa-miR-548l, hsa-miR-8064, hsa-miR-141-5p, hsa-miR-1272, hsa-miR-3136-5p, hsa-miR-3908, hsa-miR-6853-5p, hsa-miR-449c-5p, hsa-miR-5000-5p, hsa-miR-6781-3p, hsa-miR-299-5p, hsa-miR-7703, hsa-miR-4284, hsa-miR-101-3p, hsa-miR-376a-3p, hsa-miR-2467-3p,
hsa-miR-4715-3p, hsa-miR-4692, hsa-miR-383-5p, hsa-miR-151a-3p, hsa-miR-6832-5p, hsa-miR-4457, hsa-miR-920, hsa-miR-490-5p, hsa-miR-548ah-5p, hsa-miR-29a-3p, hsa-miR-1255b-5p, hsa-miR-296-3p, hsa-miR-145-3p, hsa-miR-138-5p, hsa-miR-10b-5p, hsa-miR-4455, hsa-miR-3198, hsa-miR-6752-5p, hsa-miR-548a-5p, hsa-miR-4725-3p, hsa-miR-6795-3p, hsa-miR-9-5p, hsa-miR-200c-3p, hsa-miR-4294, hsa-miR-502-5p,
hsa-miR-7158-5p, hsa-miR-5589-5p, hsa-miR-138-1-3p, hsa-miR-543, hsa-miR-33b-5p, hsa-miR-744-5p, hsa-miR-30e-5p, hsa-miR-3118, hsa-miR-548x-5p, hsa-miR-503-3p, hsa-miR-4301, hsa-miR-3689d, hsa-miR-99b-5p, hsa-miR-6763-3p, hsa-miR-6833-3p, hsa-miR-4667-3p, hsa-miR-6780b-5p, hsa-let-7b-3p, hsa-miR-4470, hsa-miR-19b-1-5p, hsa-miR-6085, hsa-miR-4795-5p, hsa-miR-486-3p, hsa-miR-522-5p, hsa-miR-155-3p,
hsa-miR-198, hsa-miR-6859-3p, hsa-miR-339-3p, hsa-miR-557, hsa-miR-548au-3p, hsa-miR-558, hsa-miR-495-5p, hsa-miR-1227-3p, hsa-miR-4695-3p, hsa-miR-6773-5p, hsa-miR-3124-3p, hsa-miR-1303, hsa-miR-3180-3p, hsa-miR-1307-3p, hsa-miR-374a-3p, hsa-miR-6124, hsa-miR-193b-3p, hsa-miR-545-5p, hsa-miR-7975, hsa-miR-29a-5p, hsa-miR-3668, hsa-let-7i-5p, hsa-miR-6875-5p, hsa-miR-450a-1-3p, hsa-miR-4693-3p,
hsa-miR-210-3p, hsa-miR-548av-3p, hsa-miR-4464, hsa-miR-6831-5p, hsa-miR-329-3p, hsa-miR-106a-3p, hsa-miR-8086, hsa-miR-186-3p, hsa-miR-509-3-5p, hsa-miR-4757-5p, hsa-miR-187-5p, hsa-miR-6716-5p, hsa-miR-5189-3p, hsa-miR-1976, hsa-miR-339-5p, hsa-miR-3180-5p, hsa-miR-374b-5p, hsa-miR-1321, hsa-miR-548w, hsa-miR-106b-5p, hsa-miR-6761-5p, hsa-miR-544a, hsa-miR-301a-5p, hsa-miR-7156-3p, hsa-miR-4463,
hsa-miR-4531, hsa-miR-1184, hsa-miR-576-5p, hsa-miR-7162-3p, hsa-miR-3180, hsa-miR-626, hsa-miR-4768-5p, hsa-miR-3170, hsa-miR-616-5p, hsa-miR-510-3p, hsa-miR-4487, hsa-miR-320b, hsa-miR-873-5p, hsa-miR-548ay-3p, hsa-miR-3978, hsa-miR-520a-5p, hsa-miR-200c-5p, hsa-miR-139-5p, hsa-miR-6808-5p, hsa-miR-15b-5p, hsa-miR-612, hsa-miR-449a, hsa-miR-5582-5p, hsa-miR-769-3p, hsa-miR-3178,
hsa-miR-3148, hsa-miR-3120-5p, hsa-miR-301a-3p, hsa-miR-155-5p, hsa-miR-5094, hsa-miR-216b-5p, hsa-miR-6781-5p, hsa-miR-499b-5p, hsa-miR-494-3p, hsa-miR-106a-5p, hsa-miR-4313, hsa-miR-3920, hsa-miR-32-3p, hsa-miR-6779-5p, hsa-miR-6791-5p, hsa-miR-513a-3p, hsa-miR-8082, hsa-miR-942-5p, hsa-miR-5587-3p, hsa-let-7b-5p, hsa-miR-605-3p, hsa-miR-6086, hsa-miR-3134, hsa-miR-608, hsa-let-7e-5p,
hsa-miR-515-5p, hsa-miR-4646-5p, hsa-miR-154-3p, hsa-miR-6883-5p, hsa-miR-4290, hsa-miR-3927-5p, hsa-miR-3074-3p, hsa-miR-152-3p, hsa-miR-425-5p, hsa-miR-4672, hsa-miR-18b-3p, hsa-miR-7848-3p, hsa-miR-361-3p, hsa-miR-4723-3p, hsa-miR-3924, hsa-miR-5699-5p, hsa-miR-6743-5p, hsa-miR-22-5p, hsa-miR-6731-3p, hsa-miR-17-3p, hsa-miR-1179, hsa-miR-4441, hsa-miR-6083, hsa-miR-10a-5p, hsa-miR-6867-5p,
hsa-miR-579-3p, hsa-miR-4732-5p, hsa-miR-18a-3p, hsa-miR-6869-5p, hsa-miR-4750-3p, hsa-miR-3135b, hsa-miR-6810-5p, hsa-miR-3915, hsa-miR-206, hsa-miR-7-5p, hsa-miR-599, hsa-miR-548b-5p, hsa-miR-28-3p, hsa-miR-922, hsa-miR-373-3p, hsa-miR-125a-3p, hsa-miR-548c-3p, hsa-miR-574-5p, hsa-miR-4330, hsa-miR-6069, hsa-miR-188-3p, hsa-miR-6784-5p, hsa-miR-568, hsa-miR-182-5p, hsa-miR-6516-5p,
hsa-miR-610, hsa-miR-6788-5p, hsa-miR-221-3p, hsa-miR-219a-2-3p, hsa-miR-7113-3p, hsa-miR-3672, hsa-miR-4763-5p, hsa-miR-548k, hsa-miR-708-5p, hsa-miR-519c-5p, hsa-miR-338-3p, hsa-miR-663a, hsa-miR-766-3p, hsa-miR-93-3p, hsa-miR-4704-5p, hsa-miR-6861-5p, hsa-miR-4500, hsa-miR-451a, hsa-miR-4302, hsa-miR-130a-3p, hsa-miR-1229-3p, hsa-miR-4679, hsa-miR-8060, hsa-miR-8084, hsa-miR-623,
hsa-miR-1207-5p, hsa-miR-4278, hsa-miR-5581-3p, hsa-miR-4738-3p, hsa-miR-4804-3p, hsa-miR-6785-5p, hsa-miR-6876-3p, hsa-miR-3529-3p, hsa-miR-555, hsa-miR-7111-3p, hsa-miR-6871-3p, hsa-miR-202-5p, hsa-miR-4300, hsa-miR-8052, hsa-miR-1260a, hsa-miR-204-3p, hsa-miR-3685, hsa-miR-1246, hsa-miR-4421, hsa-miR-1322, hsa-miR-3154, hsa-miR-4489, hsa-miR-6873-5p, hsa-miR-3173-3p, hsa-miR-4731-5p,
hsa-miR-4693-5p, hsa-miR-6088, hsa-miR-5703, hsa-miR-4251, hsa-miR-215-3p, hsa-miR-23a-3p, hsa-miR-3164, hsa-miR-7161-5p, hsa-miR-412-3p, hsa-miR-1909-3p, hsa-miR-4434, hsa-miR-1267, hsa-miR-4292, hsa-miR-548j-5p, hsa-miR-758-3p, hsa-miR-483-5p, hsa-miR-6893-5p, hsa-miR-6891-3p, hsa-miR-624-3p, hsa-miR-4662b, hsa-miR-6757-3p, hsa-miR-1914-3p, hsa-miR-3529-5p, hsa-miR-19b-2-5p, hsa-miR-2682-5p,
hsa-miR-516b-5p, hsa-miR-423-5p, hsa-miR-3609, hsa-miR-591, hsa-miR-3940-3p, hsa-miR-1278, hsa-miR-455-3p, hsa-miR-5089-3p, hsa-miR-3200-5p, hsa-miR-676-3p, hsa-miR-548ay-5p, hsa-miR-450b-3p, hsa-miR-548ab, hsa-miR-4714-3p, hsa-miR-1304-3p, hsa-miR-128-1-5p, hsa-miR-103a-2-5p, hsa-miR-4735-5p, hsa-miR-548aw, hsa-miR-4700-3p, hsa-miR-222-3p, hsa-miR-3157-5p, hsa-miR-216a-5p, hsa-miR-182-3p, hsa-miR-8485,
hsa-miR-7109-3p, hsa-miR-4436a, hsa-miR-4758-3p, hsa-miR-4703-5p, hsa-miR-4272, hsa-miR-6738-5p, hsa-miR-4252, hsa-miR-519a-3p, hsa-miR-4650-3p, hsa-miR-3183, hsa-miR-449c-3p, hsa-miR-4525, hsa-miR-96-5p, hsa-miR-370-3p, hsa-miR-335-3p, hsa-miR-520a-3p, hsa-miR-1249-5p, hsa-miR-125a-5p, hsa-miR-421, hsa-miR-3606-3p, hsa-miR-6827-5p, hsa-miR-4741, hsa-miR-548ak, hsa-miR-4735-3p, hsa-miR-4514,
hsa-miR-148a-3p, hsa-miR-519d-3p, hsa-miR-223-3p, hsa-miR-6072, hsa-miR-4713-3p, hsa-miR-5685, hsa-miR-6731-5p, hsa-miR-4747-5p, hsa-miR-7-2-3p, hsa-miR-642a-5p, hsa-miR-320c, hsa-miR-4651, hsa-miR-26a-5p, hsa-miR-8080, hsa-miR-7152-5p, hsa-miR-670-3p, hsa-miR-135b-3p, hsa-miR-2277-3p, hsa-miR-4499, hsa-miR-590-5p, hsa-miR-7110-3p, hsa-miR-6771-5p, hsa-miR-532-3p, hsa-miR-770-5p, hsa-miR-7977,
hsa-miR-2115-3p, hsa-miR-4799-5p, hsa-miR-485-3p, hsa-miR-383-3p, hsa-miR-937-5p, hsa-miR-4279, hsa-miR-200b-3p, hsa-miR-550b-2-5p, hsa-miR-181b-3p, hsa-miR-342-3p, hsa-miR-548am-5p, hsa-miR-3714, hsa-miR-6819-5p, hsa-miR-215-5p, hsa-miR-429, hsa-miR-6816-5p, hsa-miR-4793-5p, hsa-miR-454-5p, hsa-miR-6789-3p, hsa-miR-193a-5p, hsa-miR-3646, hsa-miR-8076, hsa-miR-1228-3p, hsa-miR-548c-5p, hsa-miR-1178-3p,
hsa-miR-4282, hsa-miR-4430, hsa-miR-3152-3p, hsa-miR-622, hsa-miR-4467, hsa-miR-6504-3p, hsa-miR-29c-3p, hsa-miR-4454, hsa-miR-3650, hsa-miR-6515-3p, hsa-miR-548d-3p, hsa-miR-183-5p, hsa-miR-129-5p, hsa-miR-2110, hsa-miR-544b, hsa-miR-1250-3p, hsa-miR-224-5p, hsa-miR-1292-3p, hsa-miR-7704, hsa-miR-1290, hsa-miR-3960, hsa-miR-466, hsa-miR-6890-3p, hsa-miR-143-5p, hsa-miR-578,
hsa-miR-6783-5p, hsa-miR-4306, hsa-miR-877-5p, hsa-miR-6808-3p, hsa-miR-21-3p, hsa-miR-7157-5p, hsa-miR-181a-5p, hsa-miR-365b-5p, hsa-miR-6842-5p, hsa-miR-551b-5p, hsa-miR-208b-3p, hsa-miR-3144-5p, hsa-miR-766-5p, hsa-miR-486-5p, hsa-miR-3652, hsa-miR-633, hsa-miR-301b-3p, hsa-miR-1285-3p, hsa-miR-6736-3p, hsa-miR-573, hsa-miR-3689a-3p, hsa-miR-6864-3p, hsa-miR-4766-3p, hsa-miR-489-3p, hsa-miR-503-5p,
hsa-miR-338-5p, hsa-miR-3666
